Organism: Danio rerio
Source: singleCellBase
Tissue: Intestine

Markers, PMID 32092251 (1):
- fabp10a (fatty acid binding protein 10a, liver basic)

Cell type: Hepatocytes, Intestine
Papers: Single-cell RNA sequencing reveals size-dependent effects of polystyrene microplastics on immune and secretory cell populations from zebrafish intestines
